Relations of Homo sapiens TSC22D1 in MSigDB transcription factor motif sets, through Pathway Commons

TSC22D1 has its expression controlled by ATF2; ATF3; CDX2; CEBPA; CRX; GATA6; GCM1; HLF; HMGA1; HNF4A; KLF12; LEF1; MEF2A; MIF; MYB; NFIL3; NRF1; POU3F1; RFX1; RUNX2; TBP; TCF3; TFCP2; TP53.